Pathway: Cysteine Metabolism
Species: Homo sapiens
Database: PathWhiz, Enrichment Map gene sets
Identifier: PW000018

Genes (9):
- CTH (cystathionine gamma-lyase)
- CARS1 (cysteinyl-tRNA synthetase 1)
- GOT1 (glutamic-oxaloacetic transaminase 1)
- LDHA (lactate dehydrogenase A)
- GCLC (glutamate-cysteine ligase catalytic subunit)
- CTNS (cystinosin, lysosomal cystine transporter)
- MPST (mercaptopyruvate sulfurtransferase)
- GCLM (glutamate-cysteine ligase modifier subunit)
- CDO1 (cysteine dioxygenase type 1)
